cellular response to unfolded protein
Homo sapiens, miEAA, miRPathDB GO Biological process mature

microRNAs (18):
hsa-miR-298, hsa-miR-222-3p, hsa-let-7c-5p, hsa-miR-29a-3p, hsa-miR-494-3p, hsa-miR-95-3p, hsa-miR-448, hsa-miR-26b-5p, hsa-miR-200c-3p, hsa-miR-29b-3p, hsa-let-7a-5p, hsa-miR-6732-5p, hsa-miR-140-5p, hsa-miR-15a-5p, hsa-miR-29c-3p, hsa-miR-221-3p, hsa-miR-3664-3p, hsa-miR-206
